microRNA: cfa-miR-8865
Species: Canis lupus familiaris
Database: miRDB v6.0
Method: targets predicted by MirTarget, scored from 50 to 100; a score above 80 is most likely real

Predicted targets, score 80 to 90 (30):
- TRIB3 (tribbles pseudokinase 3)
- NUAK1 (NUAK family kinase 1)
- TFAM (transcription factor A, mitochondrial)
- TAF5 (TATA-box binding protein associated factor 5)
- PPP1R1C (protein phosphatase 1 regulatory inhibitor subunit 1C)
- CD63 (CD63 molecule)
- KCNK10 (potassium two pore domain channel subfamily K member 10)
- ZNRF3 (zinc and ring finger 3)
- YEATS4 (YEATS domain containing 4)
- FSD1L (fibronectin type III and SPRY domain containing 1 like)
- CREB5 (cAMP responsive element binding protein 5)
- LOC100682940 (putative speedy protein E7)
- XPO7 (exportin 7)
- SULT1B1 (sulfotransferase family 1B member 1)
- EPC1 (enhancer of polycomb homolog 1)
- TMEM39A (transmembrane protein 39A)
- ZNF384 (zinc finger protein 384)
- MAP4K5 (mitogen-activated protein kinase kinase kinase kinase 5)
- EFEMP2 (EGF containing fibulin extracellular matrix protein 2)
- SPA17 (sperm autoantigenic protein 17)
- EDEM1 (ER degradation enhancing alpha-mannosidase like protein 1)
- FRMD5 (FERM domain containing 5)
- CORO2A (coronin 2A)
- DDX3X (DEAD-box helicase 3 X-linked)
- H2BC7 (H2B clustered histone 7)
- EDN1 (endothelin 1)
- GRHL2 (grainyhead like transcription factor 2)
- SFXN5 (sideroflexin 5)
- AAGAB (alpha and gamma adaptin binding protein)
- NAE1 (NEDD8 activating enzyme E1 subunit 1)

Predicted targets, score 90 to 100 (8):
CPD, PMEPA1, NDST3, KLHL32, VBP1, LOC479185, FAM117B, DUSP6

Transcript models since retired from RefSeq, score 80 or more (60):
- XM_005627659
- XM_014118162
- XM_005627660
- XM_005637228
- XM_014107133
- XM_005623725
- XM_005631446
- XM_014106387
- XM_014120858
- XM_014107558
- XM_005623728
- XM_005635211
- XM_014111931
- XM_014118165
- XM_014118164
- XM_005631027
- XM_005618773
- XM_014107132
- XM_005639654
- XM_014111553
- XM_014110862
- XM_014118161
- XM_014117898
- XM_014112788
- XM_014115886
- XM_014111930
- XM_014112172
- XM_014111933
- XM_014110861
- XM_014119048
- XM_014111554
- XM_014120859
- XM_848148
- XM_005629857
- XM_005633578
- XM_014111932
- XM_014119047
- XM_014111927
- XM_014112716
- XM_005628565
- XM_014108584
- XM_014115698
- XM_014120000
- XM_014111925
- XM_014119049
- XM_014107557
- XM_014111555
- XM_014111557
- XM_014119948
- XM_014108042
- XM_014119046
- XM_014107134
- XM_005620294
- XM_005636401
- XM_014111556
- XM_014111552
- XM_846278
- XM_005623727
- XM_005635210
- XM_014111926
